# mRNA 3'-end processing

Organism: Homo sapiens
Source: Gene Ontology annotations
Aspect: biological process
Evidence codes: IBA biological aspect of ancestor; IDA direct assay; IEA electronic annotation; IMP mutant phenotype; NAS non-traceable author statement; TAS traceable author statement

Any process involved in forming the mature 3' end of an mRNA molecule.

Genes annotated directly (23):
- FIP1L1 (factor interacting with PAPOLA and CPSF1): involved in, IDA PMID:35177536
- TUT1 (terminal uridylyl transferase 1, U6 snRNA-specific): involved in, IMP PMID:18288197
- WDR33 (WD repeat domain 33): involved in, IDA PMID:35177536; IEA
- CSTF2 (cleavage stimulation factor subunit 2): involved in, IMP PMID:32816001; IEA
- TENT4B (terminal nucleotidyltransferase 4B): involved in, IDA PMID:28383716
- PAF1 (PAF1 component of Paf1/RNA polymerase II complex): involved in, IMP PMID:21329879
- CPSF2 (cleavage and polyadenylation specific factor 2): involved in, IDA PMID:35177536
- LEO1 (LEO1 component of Paf1/RNA polymerase II complex): involved in, IMP PMID:21329879
- MBLAC1 (metallo-beta-lactamase domain containing 1): involved in, IMP PMID:30507380
- NCBP1 (nuclear cap binding protein subunit 1): involved in, NAS PMID:9342333
- TENT2 (terminal nucleotidyltransferase 2): involved in, IDA PMID:15070731; IBA
- CPSF6 (cleavage and polyadenylation specific factor 6): involved in, IDA PMID:20695905
- CPSF1 (cleavage and polyadenylation specific factor 1): involved in, IDA PMID:35177536; IEA
- NCBP2 (nuclear cap binding protein subunit 2): involved in, NAS PMID:9342333
- CPSF4 (cleavage and polyadenylation specific factor 4): involved in, IDA PMID:35177536; IBA
- CPSF3 (cleavage and polyadenylation specific factor 3): involved in, IMP PMID:30507380; IDA PMID:35177536
- CPSF7 (cleavage and polyadenylation specific factor 7): involved in, IDA PMID:20695905
- ZCCHC8 (zinc finger CCHC-type containing 8): involved in, IMP PMID:31488579
- SYMPK (symplekin scaffold protein): involved in, IDA PMID:35177536
- PAPOLA (poly(A) polymerase alpha): involved in, IDA PMID:7590244
- CDC73 (cell division cycle 73): involved in, IMP PMID:21329879
- CLP1 (cleavage factor polyribonucleotide kinase subunit 1): involved in, TAS PMID:17495927; IEA
- NUDT21 (nudix hydrolase 21): involved in, IDA PMID:15937220; IDA PMID:20695905; IEA

Genes annotated directly: involved in, IBA (5):
RPRD1B, CPSF4L, RPRD1A, MTPAP, RPRD2

Genes annotated directly: involved in, IEA (4):
- CSTF1 (cleavage stimulation factor subunit 1)
- CSTF2T (cleavage stimulation factor subunit 2 tau variant)
- CSTF3 (cleavage stimulation factor subunit 3)
- PCF11 (PCF11 cleavage and polyadenylation factor subunit)

Complexes and other annotated entities (4):
- mRNA cleavage factor I(m) complex, CPSF6 variant: involved in, IDA PMID:20695905
- mRNA cleavage factor I(m) complex, CPSF7 variant: involved in, IDA PMID:20695905
- Nuclear cap-binding complex: involved in, NAS PMID:9342333
- pre-mRNA cleavage and polyadenylation specificity factor complex: involved in, IDA PMID:35177536

Further genes annotated to more specific terms (18):
ANGEL2, XRN2, SLBP, ZNF473, H2AC2P, SSU72L1, SSU72, SSU72L2, LSM11, ANGEL1, PAPOLB, LSM10, SSU72L3, RBBP6, PAPOLG, SSU72L5, SSU72L6, SSU72L4

Identifier: GO:0031124
Synonyms: mRNA 3' end processing
Parent terms: is a mRNA processing; is a RNA 3'-end processing
Child terms with annotated genes: mRNA 3'-end processing by stem-loop binding and cleavage (8); mitochondrial mRNA 3'-end processing (2); mRNA alternative polyadenylation (3); co-transcriptional mRNA 3'-end processing, cleavage and polyadenylation pathway (19)
